Transcription factor: ZIC3 (Zic family zinc finger 3)
Species: Homo sapiens
Database: ChEA3 tissue library, urinary
Content: genes co-expressed with the factor in samples of this tissue

Co-expressed genes (300):
OTX2, GARIN1B, DAZL, CUZD1, HES3, GET1P1, RP11-486M3.3, SOX2, ECEL1P1, CNMD, LIN28A, APELA, CRIPTO, TRIM71, C1orf94, SYT6, CAMKV, L1TD1, CYP2A13, LCN9, LRRN1, CFAP95, RIT2, VRTN, DNMT3B,
HLA-DPA3, SLC7A3, RP5-1155K23.4, TERF1, GPC4, FGFBP3, CST11, RP11-640N20.6, UGP2, AASS, ZFP42, FEZF1, USP44, NKX1-2, RP11-547M24.1, NR6A1, RND2, POLR3G, NLGN4X, ZSCAN10, STK26, DPPA5, ECEL1P2, KRTAP13-4, NLN,
HAPLN4, FAM131B, EIF4E1B, CENPVL1, RP11-141O19.1, AP1S2, SLC16A1, GYG2, RP11-478C6.5, GPM6B, TMEM121B, BNIP3P9, UCMA, OPTC, RPL39L, PMEL, PTPRZ1, GPR176, TUNAR, CACNG7, PLAAT5, PPM1J, MTA3, C13orf42, KIF5A,
HNRNPA1, GABRB3, GH2, NKAIN1, MSANTD3-TMEFF1, GLT6D1, POU5F1, SEPHS1, FOXA3, MEGF10, CYP26A1, PRDM14, NPM1, GABRA5, NAP1L3, CHRNA9, PDYN, DPPA4, ANOS1, LHFPL1, GUCA1A, SALL2, OR52A1, GPR19, FOXH1,
RP11-320A16.1, IDO1, CRYGEP, GTF2E1, IGSF1, C5orf47, GPR139, GRID2, C19orf84, SLC25A3P1, VN1R46P, HCN4, LRAT, CENPH, NME8, ZNF589, PHC1, SLC27A6, ADD2, PROKR1, CCNG1, CCKBR, PSIP1, CCDC63, CTPS2,
PKIB, VAT1L, RP11-359H3.1, NUDT10, HTR1A, RP11-350D17.3, KLRF2, AKAP14, RAB39B, SLC2A3, PCYT1B, SET, CPNE9, RP11-359E7.3, MAGEB3, CCDC172, NANOGP8, PPP1CC, SEPTIN3, SINHCAF, GFY, TEX13B, CRYBA4, PABPC1L2B, IGF2BP3,
FAM90A28P, SYNDIG1L, HSP90AB1, CYP2S1, VASH2, CRABP1, MSH2, RIMS3, LRRK1, BUB1B, RP11-554D14.2, TAFA4, ZDHHC22, RP11-575M4.1, RMI2, WDHD1, CNTNAP2, HTR3A, TMEM151B, GLS2, RP11-277E18.2, GLT1D1, OR7E5P, DESI2, CDX4,
NUP54, CHGA, CTD-2195M15.1, CDCA7L, AZGP1P2, PSAT1, PAICS, VRK1, NUDT11, ATP1A2, PRIM1, RP11-78F17.3, CCNB1IP1, TNFSF11, ZNF649, SPATA31A6, CA11, KLHL23, ACTN3, SNCB, FKBP1B, MRPS27, GJA1, CHEK2, CCNJ,
CALN1, PLP1, RP11-240B13.2, PPAT, RP11-114H24.2, RPL7P20, FAM86C2P, KB-1125A3.14, PTPN5, TRIM36, ZIC2, HHLA1, NAP1L2, CATSPER4, GRPR, ARHGAP19, PAICSP7, FZD7, TMEM132B, ZNF398, CEBPZ, SYN3, LARP7, DLGAP5, RAB3C,
WNT8A, AGPAT5, RP11-423H2.1, IGSF21, NELL2, ZNF732, SALL4, ADCYAP1R1, TPTE2P4, C2orf78, ZC4H2, BCAT1, GDPD2, PRPS1, DEPDC1B, SIRT1, AKIRIN1, HAUS1, CTSV, ETV3L, RBPMS2, PDZD4, OR52N2, CHEK1, DSCC1,
UNC5D, MSX2P1, LIN28B, PLA2G3, LRIG1, TENT5B, BOD1, WIPF3, HSPE1-MOB4, NAE1, MAGEB1, MOB4, PYDC1, TAFA3, CTD-2537I9.19, SCGB3A2, TESMIN, FXYD7, AGTPBP1, JPH4, NUFIP1, EXOSC9, RHBDL3, TNNI3, NANOGP2,
CCNA2, TRIM37, KYAT3, PHF6, GFPT2, CCNB2, DNA2, ORC1, CADM2, OIP5, CECR2, SCN4A, RTN4IP1, ARID3B, KLHL7, ANO10, FAM209B, WDCP, NDUFAF7, AC072052.7, ABHD12B, ACTL6B, TXLNG, MTHFD2, USP28
